# anhedonia

Organism: Rattus norvegicus
Source: Rat Genome Database, Mammalian Phenotype annotations

inability to experience pleasure in response to normally pleasurable stimuli

Genes whose perturbation gives this phenotype (1):
- Slc6a4 (solute carrier family 6 member 4): PMID:18295409

Identifier: MP:0009710
Parent terms: is a increased depression-related behavior
